mmu-miR-200c-3p
Mus musculus, RegNetwork

Targets (1003):
Inpp4a, Rnf38, Ngef, Skor1, Adk, Rnf4, Zfp14, Ntf3, Igsf3, Fubp1, Clasp2, Trim33, Rps6ka2, Armc2, Tmcc1, Arl5a, Fshr, Kras, Tmod3, Rhot1, Syne1, Mex3b, Gad2, Mob4, Hnf1b,
Cadm1, Clic4, Ier5, Ube2i, Hyal6, Aim1, Gjc1, Map4k3, Dcaf7, Phf21b, Ntrk2, Polk, Gpr158, Prkar2b, Rdh10, Prdm1, Zmym4, Pou6f1, Fbxo33, Atxn1l, Cep192, Gtf2b, Errfi1, Rimklb, Actr1a,
Serpinc1, Evi5, Bap1, Lamc1, Pls3, Fam135a, Ncs1, Asap1, Ahctf1, Fmnl2, Sinhcaf, Ndn, Zfp217, Pitx2, Spata2, Nedd1, Actr3, Depdc1b, Cbx4, Aff4, Ly6c2, Flvcr1, BC024479, Hnrnph2, Lpin1,
Scd1, Mmd, Hpse, Gnai3, Fam168b, Usp9x, Pkd1, Taf4, Wipf1, Cecr2, Elp3, Frem2, Zfp711, Wnk1, Calu, Sdc2, Nbr1, Wbp1l, Atxn1, Peak1, Ripk2, Zfyve16, Zfp148, Tubb3, Syvn1,
Slc7a11, Gpm6a, Ppp2r5e, Ints2, Tsc22d1, Zfp287, Cd59b, Cdh11, Ikzf2, Pcf11, Sptssa, Mtss2, Kctd10, Dlc1, Tmem120b, Golga7, Stk10, Brsk2, Slc6a11, Spesp1, Stx1a, Mprip, Fbxl16, R3hdm2, Dapk1,
Cnot7, Nrbp1, Fubp3, Zc3h4, Tbp, Slc1a2, Kcna2, Slc39a14, Syncrip, Plekhm3, Bud13, Ddx19b, Mtf2, Zbtb21, Srf, Dzip3, Cbln2, Hapln1, Yae1d1, Rab5if, Shprh, Uba3, Hnrnpd, Kank1, Npc1,
Atrnl1, Rasgrp1, Frs2, Glra2, Mybl1, Marchf8, Brms1l, Dcun1d1, Ubn2, Tmem41b, Hmbox1, Rsrc2, Slc6a17, Cdk17, Tcp11l1, Kat2b, Bod1l, Msl2, Cnih4, Map4k4, Arl15, Cfl2, Immp2l, Glcci1, Arl8b,
Fnbp4, Elac1, Klf10, Cfap418, Cep350, Ppp2r2c, Lemd3, Nit1, Eri3, Egln1, Foxp1, Slc35a2, Tpcn1, Prkcb, Fmr1, Mmd2, Ywhab, Miso1, Pigh, Ank1, Rtf1, Tada1, Gli3, Lrig2, Rab21,
Irs1, Lhfp, Ythdc2, Smg8, Phactr2, Setd7, Nog, Il17a, Zfr, Gls, Supt20, Pds5b, Ppm1f, Rag1, Arhgap20, Mir99ahg, Secisbp2l, Chd2, Pip4k2b, Kif13a, Tsc22d2, Gpr180, Cops8, Tjp1, Rnf5,
Mxd4, Fhod1, Etv5, Stard13, Cnn3, Sesn1, Mtfr1, Ptpn21, Wdr47, Sqle, Aplp2, Pdcd10, Pakap, Elmod2, Sox2, Map2k6, Oxr1, Proser1, Phactr3, Rbsn, Hlf, Nectin4, Phldb1, Asph, Igfbp6,
Cnr1, Ankrd28, Ulk2, 9330159F19Rik, Rabep1, Smarca1, Lats2, Slc16a12, Pkia, Tram1l1, Nxph1, Elavl4, Elavl2, Hectd2, Phf21a, Desi1, Gigyf1, E2f3, Cep170, Pak5, Agfg1, Cdyl, Mapk7, Smim15, Ppp1r9b,
Hprt1, C330024D21Rik, Nr2f2, Plxna2, Synj1, Ranbp10, Fbxo42, Nfib, Nsd3, Eif2s1, Cetn4, Rbfox1, Rab8b, Txlng, Mapre1, Stap1, Mblac2, Igsf10, Olig3, Slc10a7, Smarcad1, Poglut2, Nrip3, Reep4, Eif4e2,
Sox1, Ptbp2, Prdm16, Nin, Ptpn12, Onecut2, Kif21b, Pik3cb, Dmd, Fam209, Fam3c, Nap1l5, Vldlr, Chordc1, Astn1, Mycn, Csrnp3, Reck, Pdpk1, Aebp2, Hipk1, Fut9, Slc14a1, Exoc8, Rffl,
Klf4, Tmem68, Nlrp5, Frmd4b, Stx12, Kcnk2, Top1, Mboat2, Tbc1d12, Ppp1r10, Get4, Atp2a2, Arid4b, Scn2a, Rassf8, Rnf2, Mxd3, Adcy2, Scn1a, Tbl1xr1, Mindy2, Kdm7a, Slitrk5, Maf, Rbm26,
Golim4, Cep41, Ppm1e, Slc38a2, Dgka, Slc10a4, Acd, Arhgef17, Eif5b, Mdm4, Kmt2c, Gfi1, Ap4e1, Cnot4, Slc6a15, Pi4kb, Skp2, Suz12, Bptf, Ptprz1, Eif3j1, Sec61a2, Fn1, Ptges3, Fam107b,
Myo9a, Rap2c, Sp1, Myb, Nr3c1, Atl1, Atp10b, Taf3, Ube2w, Phtf2, Nectin1, Efnb2, Bcl2, Myzap, Cblb, Pde7b, Chsy1, Tgtp1, Tmem60, Golga1, Phf6, Lhx9, Ly6c1, Pam, Cdsn,
Arih2, Ep300, Kcnb2, Ets1, Adipor2, Lin7b, Pik3ca, Dennd5b, Adamts6, Eps8, Apaf1, Foxf2, Pgrmc1, Mapk1, Usp6nl, Lrig1, C87436, Syt1, Nova1, Srsf1, Pard3b, Kcnq4, Qki, Creb1, Rbfox3,
Cpd, Dnajb5, Pcmtd1, Sec23a, Csnk1g3, Castor2, Kctd15, Nuak1, Cops2, Ark2n, Mbnl2, Bcat1, Cd48, Capza3, Med13, Trim44, Klf12, Kdm3b, Appl1, B4galt6, Tubb2a, Ankrd44, Mmgt1, Pan3, Ppm1b,
Ip6k1, Tbc1d22b, Cnep1r1, Abcf2, Zc3hc1, Nanos1, Asxl1, Fbxo34, Efna1, Fbxw11, Neo1, Celf2, Prkar2a, Col4a3, Lrrtm3, Ywhae, Ywhag, Nrxn1, Kmt5b, Map3k1, Ccdc68, St6galnac5, Fez2, Slc13a4, Opn5,
Xkr8, Hs2st1, Wasf1, Bag5, Has2, Pten, Wapl, Med15, Smc2, Spryd7, Tmx4, Dennd1b, Rab11fip2, Gata4, Foxg1, Slc38a4, Kctd8, Sos2, Csf3, Foxo3, Ugp2, Slco5a1, Tdrd9, Ythdf3, Ell2,
Mapk14, Cggbp1, Pla2g4a, Glis2, Rusc2, Crybg3, Bcap29, Ctbp2, Penk, Dek, Acot7, Bicd2, Cnga4, Cntn1, Dcun1d4, Il10, Arpp21, Ino80d, Rab27b, Desi2, Apbb2, Slitrk1, Fndc3b, Fxr2, Trp73,
Erc1, Pdik1l, Gsc, Nudt4, Oxct1, Ddit4, Sulf1, Oat, Rev1, Ssr3, Miip, Ccnyl1, Camsap2, Trim62, Asf1a, Cnot9, Usp45, Zfx, Mga, BC037034, Zfp687, Lrif1, Tcerg1, Simc1, Cbx5,
Ccser1, Rab37, Mtmr11, Mras, Trmt9b, Ebag9, Tab3, Itsn2, Zeb2, Slc23a2, Greb1l, Rps6kb1, Ddx1, Emcn, Prkca, Zfp185, Slf2, E130308A19Rik, Edem3, Dnajc13, Capn6, Bltp3a, Atad2b, Usp25, Pthlh,
Ewsr1, Wasf3, Snai2, Scn8a, Zfpm2, Baz2b, Serinc1, Foxn2, Terb1, Tbc1d2b, Cask, Tbcel, Gata2, Dnajc1, Tmem154, Coro1c, Chrdl1, Togaram1, Slc6a5, Taok1, G6pc1, Zeb1, Ctdspl2, Esrrg, Frem1,
Csnk1g1, Etf1, Tceal8, Tbc1d15, Khdrbs1, Vamp4, Reln, Bola3, Nfya, Btrc, Shroom1, Mpdz, Lrrtm2, Hmgb2, Nek9, Sptbn1, Nr2c2, Pikfyve, Arl2bp, Ptpn11, Eri1, Ubxn7, Chd1, Hspa9, Siah1a,
AI593442, Zcchc24, Cacna1c, Eloc, B3gnt1, Npm1, Uba6, Celf1, Rps6ka6, Atp11c, Mgat2, Dpy19l1, Ambra1, Ric1, Ercc8, Zfta, Fhl1, Nr2e1, Slc4a4, Aff3, Lrrc8a, Xpr1, Jun, Slk, Ptpru,
Rgl1, Msn, Gprasp1, Ankrd40, Ppp4r2, BC030336, Mex3c, Lcorl, Lca5, Slc16a2, Mknk1, Negr1, Nptx1, St3gal2, Rbfox2, Arih1, Plpp3, Slc5a3, Foxk1, Lrp1b, Maml2, Vat1l, Rnd3, Met, Ckap4,
Sptb, Nrp2, Usp47, Cited2, Tardbp, Gtf2e1, Bloc1s4, Spidr, Tln2, Dnajc5, Rad23b, Zic3, Aff1, Fbxw7, Alg10, Amfr, Hapstr1, Zfhx4, Ipo8, Scn3b, Kcnj2, Arf6, Eif2b5, Mbnl1, Cbx3,
Lrp1, Pcdh7, Zc3h6, Rasa2, Zc3h15, Dtna, Cdh20, Hdhd2, Cd247, Dusp1, Atrx, Phf8, Rsbn1, Acap2, Garre1, Bnip3l, Nufip2, Pin1, Trim2, Csmd3, Thoc2, Ppp1r9a, Blcap, Tln1, Ints6l,
Vegfa, Slc6a1, Vps50, Cxcl3, Schip1, Cdk12, Tubb5, Hspa13, Clasp1, Marcks, Ppp2r2b, Gabpa, Plcl1, Smim26, Shc1, Rnf125, Tia1, Lpar1, Ccnj, Ocln, Nicn1, Txndc12, Prtg, Mmp16, Dcn,
Pcdh8, Rlf, Naa50, Med1, Phyhipl, Ankrd34c, Ptbp1, Plppr1, Snph, Pde5a, Atl2, Sgip1, Nfat5, Trim66, Slc39a6, Lrrc59, Tm2d2, Gprc5c, Crk, Cyp1b1, Tanc2, Ppp4r1, Xiap, Crtap, Rap1b,
Arid2, Hnrnpu, B3gnt2, Nrbf2, Tmem150a, Arhgef7, Ankrd52, Arl5b, Pak3, Rac1, Ncoa2, Zfp292, Itpr1, Rapgef2, Dot1l, Fscn1, Vezf1, Usp34, Flt1, Nedd4l, Mkrn3, Lpl, Snx30, Tead1, Gpr146,
Lgalsl, Cebpd, Ypel2, Ythdc1, Tnfrsf11b, Reep1, Acp1, Hmgb3, Mex3d, Mia2, Lmbrd1, Sfxn1, Ormdl3, Bclaf3, 2300009A05Rik, Dnmt3a, Bcl11b, Ptpn13, Dcaf5, Fam120c, Cdr2, Slc44a1, Sir2l1, Wdr82, Atp6v0a4,
Bmper, Rspry1, Pigm, Tril, Arhgap18, Slamf9, Fli1, Pcdh19, Ccng2, Zdhhc17, Sec24a, Ube2d1, Rhoa, Adgrl3, Elmod1, Cdk16, Plk2, Plxnc1, Tent4b, Arid5b, Kctd6, Psip1, Fat3, Pcsk2, Syde1,
Gm5458, Ubqln1, Chst2, Ammecr1l, Srpk2, Tmeff2, Slc16a1, Dennd5a, Btf3l4, Map7d1, Tbk1, Scamp5, Arl4a, Nup153, Ppp6r3, Cab39, Ctnnd2, Sirt1, Fyn, Sema6d, Gosr2, Tmem164, Mdfic, Irs4, Scd2,
Dock4, Wif1, Zfand6, Mgat3, Zfp770, Ppp2r5c, Ranbp9, Ube2b, Arhgap9, Scn5a, Arl14epl, Myoz1, Cyth1, Ate1, Adamts8, Bmi1, Htr7, Rp1, Lrch1, Gem, Six1, Thap11, Ntaq1, Kcnd2, Zfp516,
Mecp2, Smurf2, Dach1, Arhgap19, Zfp395, Sema3f, Fam76b, Vash2, Mtus1, Chd9, Robo2, Map2, Tob1, Nsmaf, Rfx7, Sbf1, Cers6, Eif5a2, Ppp1r18, Cish, Anln, Yipf5, Zfp281, Naaladl2, Pard6b,
Dag1, Git2, Sephs1, Ap3s1, Apoo, Ptpn14, Basp1, Cntn4, Spag9, Lfng, Or51e1, Acsl3, Pcnx1, Rprd1a, Leprotl1, Cntfr, Clip1, Mgp, Plxna4, Acvr2a, Kdm4a, Fras1, Frmd4a, Tex2, Spats2l,
Ank3, Pcnp, Grem2, Amotl2, Xkr6, Ace2, Ndst1, Hic2, Tcf4, Agap1, Slc30a4, Gab1, Frmd6, Caskin1, Gdi2, Abat, Zfp532, Otud4, Papola, Prkacb, Osgepl1, Ppp2ca, Ccdc187, Hs3st1, Slit2,
Osbpl11, Epn1, Map3k13, Mrps25, Matr3, Ncoa7, Nfia, Xkr4, Serf2, Ddx3x, Lypla2, Dnajb9, Arcn1, Trp53inp1, Trio, Myt1, C1galt1, Snap25, R3hdm1, Vps13a, Lhx5, Gas2l3, Ddx3y, Sik1, Mief1,
Klk4, Tfap2a, Ap1s2
